Drugs and their targets in the Therapeutic Target Database (DSigDB)
Organism: Homo sapiens

CHEMBL237996: inhibitor of TYMP
CHEMBL541900: inhibitor of TYMP
CHEMBL379981: inhibitor of TYMP
CHEMBL537864: inhibitor of TYMP
CHEMBL397364: inhibitor of TYMP
CHEMBL394425: inhibitor of TYMP
thymine: inhibitor of TYMP
CHEMBL234997: inhibitor of TYMP
CHEMBL235666: inhibitor of TYMP
2'-aminoimidazolylmethyluracils: inhibitor of TYMP
Plevitrexed: inhibitor of TYMS; drug s of TYMS
Thymectacin: ligand of TYMS
N-[TOSYL-D-PROLINYL]AMINO-ETHANETHIOL: inhibitor of TYMS
CHEMBL418875: inhibitor of TYMS
floxuridine: inhibitor of TYMS; drug s of TYMS
Deoxyguanylic acid: inhibitor of TYMS
CHEMBL303950: inhibitor of TYMS
GW1843: inhibitor of TYMS
LYB: inhibitor of TYMS
Uridylic acid: inhibitor of TYMS
CHEMBL176072: inhibitor of TYMS
5-Fluorocytosine: inhibitor of TYMS; drug s of TYMS
5'-Thymidylic acid: inhibitor of TYMS
CHEMBL418894: inhibitor of TYMS
2'-DEOXYURIDINE: inhibitor of TYMS
Pemetrexed disodium: inhibitor of DHFR, PDF, TYMS; drug s of TYMS
5-Fluorouracil: inhibitor of DPYD, TYMS; drug s of TYMS
2'-5'dideoxyuridine: inhibitor of TYMS
leucovorin: inhibitor of TYMS; drug s of TYMS
CHEMBL74773: inhibitor of TYMS
3,3-BIS(3-BROMO-4-HYDROXYPHENYL)-7-CHLORO-1H,3H-BENZO[DE]ISOCHROMEN-1-ONE: inhibitor of TYMS
Trifluridine: inhibitor of TYMS; drug s of TYMS
Raltitrexed: inhibitor of TYMS; drug s of TYMS
CHEMBL325414: inhibitor of TYMS
CAPECITABINE: inhibitor of TYMS; drug s of TYMS
ST013873: inhibitor of TYMS
N-Carboxymethionine: inhibitor of TYMS
gemcitabine: inhibitor of TYMS; drug s of TYMS
5-fluorodeoxyuridine monophosphate: inhibitor of TYMS
1,3-propanediphosphonic acid: inhibitor of TYMS
